# carboxymethylenebutenolidase activity

Organism: Saccharomyces cerevisiae S288C
Source: Gene Ontology annotations
Aspect: molecular function
Evidence codes: IEA electronic annotation

Catalysis of the reaction: 4-carboxymethylenebut-2-en-4-olide + H2O = 4 oxohex-2-enedioate.

Genes annotated directly (1):
- YDL086W (carboxymethylenebutenolidase): enables, IEA

Identifier: GO:0008806
Parent terms: is a carboxylic ester hydrolase activity
